MROH2B (Homo sapiens): relations recorded in MSigDB transcription factor motif sets

MROH2B has its expression controlled by CUX1; GFI1; MYB; ONECUT1; SMAD4; ZNF384.